# MP_ABNORMAL_AMACRINE_CELL_MORPHOLOGY

Organism: Mus musculus
Source: MSigDB 2026.2.Mm, Mammalian Phenotype Ontology

any structural anomaly of one of the three types of interneurons found in the inner nuclear layer of the mature retina; they integrate, modulate, and interpose a temporal domain in the visual message presented to the retinal ganglion cells, with which they synapse in the inner plexiform layer

Members (30):
- Gdf11 (growth differentiation factor 11)
- Agtpbp1 (ATP/GTP binding protein 1)
- Ptf1a (pancreas specific transcription factor, 1a)
- Cdkn1b (cyclin dependent kinase inhibitor 1B)
- Prdm13 (PR domain containing 13)
- Megf10 (multiple EGF-like-domains 10)
- Sema6a (sema domain, transmembrane domain (TM), and cytoplasmic domain, (semaphorin) 6A)
- Barhl2 (BarH like homeobox 2)
- Amigo2 (adhesion molecule with Ig like domain 2)
- Dscam (DS cell adhesion molecule)
- Foxn4 (forkhead box N4)
- Plxna2 (plexin A2)
- Fat3 (FAT atypical cadherin 3)
- Pou4f2 (POU domain, class 4, transcription factor 2)
- Lamb2 (laminin, beta 2)
- Rorb (RAR-related orphan receptor beta)
- Atoh7 (atonal bHLH transcription factor 7)
- Neurod1 (neurogenic differentiation 1)
- Slc25a46 (solute carrier family 25, member 46)
- Dscaml1 (DS cell adhesion molecule like 1)
- Stk38 (serine/threonine kinase 38)
- Stk38l (serine/threonine kinase 38 like)
- Ntrk2 (neurotrophic tyrosine kinase, receptor, type 2)
- Lamc3 (laminin gamma 3)
- Bhlhe22 (basic helix-loop-helix family, member e22)
- Aifm1 (apoptosis-inducing factor, mitochondrion-associated 1)
- Asic3 (acid-sensing ion channel 3)
- Epor (erythropoietin receptor)
- Plxna4 (plexin A4)
- Rs1 (retinoschisis (X-linked, juvenile) 1 (human))

Exact source: MP:0005240
